microRNA set: RPL17
Species: Homo sapiens
Database: miEAA, NPInter precursor

microRNAs (3):
- hsa-mir-206
- hsa-mir-30c-1
- hsa-mir-6807
